Structure: tooth placode
Species: Danio rerio
Database: Alliance of Genome Resources curated wild-type expression
Description: Placode that develops into a tooth. The placode is a thickening of the pharyngeal epithelium.
Identifier: ZFA:0001153
Synonyms: dental primordium; tooth germ
Parent terms: is a anatomical entity; is a portion of tissue; part of pharyngeal epithelium
Aspect: zebrafish anatomy

Genes expressed here (12):
- acvr1l (activin A receptor, type 1 like): (Adult, immunohistochemistry) PMID:16109993
- barx1 (BARX homeobox 1): (Hatching:Long-pec, RNA in situ) PMID:18590717
- bmp2a (bone morphogenetic protein 2a): (Hatching:Long-pec, RNA in situ) PMID:27680507; (Hatching:Long-pec, RNA in situ) PMID:27247351
- bmp2b (bone morphogenetic protein 2b): (Hatching:Pec-fin, RNA in situ) PMID:24821783; (Larval:Protruding-mouth, RNA in situ) PMID:24821783
- bmp4 (bone morphogenetic protein 4): (Hatching:Long-pec, RNA in situ) PMID:17073935
- dlx2b (distal-less homeobox 2b): (Hatching:Long-pec, RNA in situ) PMID:21118524; (Hatching:Long-pec, RNA in situ) PMID:27247351; 5 more
- fgf4 (fibroblast growth factor 4): (Hatching:Long-pec, RNA in situ) PMID:21118524
- hoxb5a (homeobox B5a): (Hatching:Long-pec, RNA in situ) PMID:27247351
- lhx8a (LIM homeobox 8a): (Hatching:Long-pec, RNA in situ) PMID:21118524
- pitx2 (paired-like homeodomain 2): (Hatching:Long-pec, RNA in situ) PMID:21118524; (Hatching:Long-pec, RNA in situ) PMID:27680507; 1 more
- ptch2 (patched 2): (Hatching:Long-pec, RNA in situ) PMID:21118524
- wnt5a (wingless-type MMTV integration site family, member 5a): (Hatching:Long-pec, RNA in situ) PMID:27247351
